microRNA set: 17573847
Species: Homo sapiens
Database: miEAA, miRBase Pubmed precursor

microRNAs (7):
hsa-mir-509-3, hsa-mir-920, hsa-mir-922, hsa-mir-509-2, hsa-mir-921, hsa-mir-924, hsa-mir-509-1
